Transcription factor: ZNF493 (zinc finger protein 493)
Species: Homo sapiens
Database: ChEA3 tissue library, lymphatic
Content: genes co-expressed with the factor in samples of this tissue

Co-expressed genes (300):
ZNF141, RPAP2, SMG1, TMEM182, ACOT11, ZNF814, ATP9B, TUT4, SHISA9, WDPCP, MPV17L, MIPOL1, PCDHA4, CCDC90B, HTN3, TTC34, ZNF708, OLA1P3, SMAD2, KIAA2012, ZNF506, VPS13B, MYLK3, MAB21L3, ASH1L,
NOPCHAP1, HNRNPA1P54, POU5F2, USP34, ZNF585A, MBD5, FRK, RP11-124L9.2, ZNF519, ZNF382, JMJD1C, RESF1, SON, ZNF26, ZNF233, INO80D, ZSCAN30, ZNF626, BIRC6, CARF, ZNF66, ZNF780B, ORC4, RP11-10O17.1, EFHC1,
ATF7IP, ZNF670-ZNF695, CYB5R5, FSIP2, LINC02898, CYSLTR1, ERVW-1, MYCBP2, PGM5P2, RP11-307A17.2, ADAMTSL3, SHPRH, SCAF11, ZNF37BP, FAM228B, ASTN2, BLOC1S6, ZNF737, CHD9, ZC3H11D, FAM241A, ARID1B, ZNF793, ZNF43, GADL1,
CSPG4P12, MED28, TBC1D8B, STK33, KIAA1328, KMT2C, KPNA5, GALR1, ZDHHC15, KRABD5, CENPC, INTU, DMXL1, TNRC6B, EPC1, ZNF546, CCDC30, PHC3, ZBTB20, VPS13C, KDM4C, TBCK, MTRFR, BPTF, CYB5R4,
SLC35E3, TRPM7, SLC16A7, AK9, ZNF674, TBC1D32, ANKRD44, CNTRL, DLEU1, ESR2, PDE6A, RP11-455G16.1, SPG11, ZNF407, LRRC37A4P, TRIM72, ZNF471, MON2, C4orf36, EYS, CLN5, DDHD1, RICTOR, RAD51B, DMTF1,
ZNF417, PPP5D1P, ZNF621, ZNF791, ZNF431, KCNV1, AKAP9, USF3, DPY19L2P2, DDX6, TMEM45A, ZNF678, AFF3, ITSN2, TMEM14EP, ZNF100, TMC2, ATP2B1, MARCHF1, C2CD3, AGO3, TYW5, TEX35, SMG1P1, B4GALNT2,
AC008072.1, LRIG2, YES1P1, ZNF527, ZNF585B, DOCK11, SMG1P3, NRDE2, SETX, DMAC2L, SPATA17, ANKRD36, CTD-2554C21.2, ATP10B, L2HGDH, ESCO1, ARL17B, ZNF549, ZNF268, MAP3K1, ALMS1, MDM4, HELB, TCEANC2, DOP1A,
GLB1L3, CCDC7, PHIP, NIPBL, BAZ2B, LRCH3, NCOA3, TTN, ZNF675, ATM, C12orf76, GVINP1, CCDC141, BRWD1, N4BP2L2, ZNF333, CTD-2245F17.3, ASB3, AL023806.1, ZNF107, AKAP13, AP000769.1, BRD10, ZNF441, NCOR1,
ZNF573, TMEM212, COA1, UTY, ANKRD12, EPPIN, MAPKAPK5, ZNF594, SFT2D2, GS1-124K5.2, ZNF264, ZNF660, PPIAL4G, PARP15, SHISAL2A, STX7, TEX9, TIGD1, ZNF782, RP11-484L7.2, ZNF226, CCDC144A, MKLN1, CTB-133G6.1, PATE4,
SP100, TRIM38, RBM12B, SMG1P5, PUS7L, GPALPP1, RBM15, ALG11, CTC-281F24.3, CDK12, XKR9, CHP2, ZNF765, HLA-V, TMEM78, ZNF587, ZNF559, PTPN2P1, RHD, KANSL1, RP11-454F8.2, NANOG, AKR1B15, ZNF207, ZNF766,
RSKR, ZFC3H1, ZFP14, SP110, ZBTB37, MORC4, PFN1P2, YAF2, VPS53, ZNF37A, ZNF253, MTND5P5, ZNF439, PDK1, RP11-102M11.1, LDHAL6CP, CCDC144BP, ALPK1, CDKL5, CCDC169, ATXN3, NPAP1, ZNF121, VPS13D, AMN1,
LCLAT1, INTS6, CHD2, ZNF91, CEP350, FRYL, DOCK8, MGA, ZNF846, ZNF568, L3MBTL1, MGAT4C, RP11-12J10.3, ZNF33A, RP11-1264N5.1, RP11-74M13.4, PGBD4, ZNF587P1, RFX3, RIPOR2, CCDC91, NBPF9, ZBTB8B, SZT2, ZSCAN12
